Set: JVM-3
Species: Homo sapiens
Database: Enrichr library DepMap CRISPR GeneDependency CellLines 2023
Set type: genes whose CRISPR knockout reduces the fitness of a cancer cell line
Resource: https://depmap.org/

Genes (514):
AARS2, ABHD11, ACACA, ACSL3, ADSS2, AK2, AKAP8L, AMBRA1, ARHGEF25, ARID1A, ARL8B, ARMC6, ARPC5, ARRDC2, ATF6B, ATIC, ATP13A1, ATP1B3, ATP5ME, ATP6V0A2, BAZ1B, BCAN, BCL11B, BCS1L, BLOC1S3,
BRD7, BRI3BP, BRIP1, BRMS1, BSG, BZW1, C1QBP, C1QTNF9B, CA5A, CAB39, CACNB3, CAD, CALML6, CARM1, CARS2, CBFB, CCDC137, CCND3, CDC25A, CDC42EP5, CDCA3, CDH15, CDIN1, CDK13, CDK2AP1,
CDK5RAP3, CDK6, CDS2, CEACAM6, CEP55, CHCHD3, CHST8, CHTOP, CIT, CITED2, CKS2, CLK2, CLPB, CMC1, CMIP, CNEP1R1, CNOT11, COA3, COA5, COA6, COA7, COG4, COP1, COQ2, COX11,
COX14, COX5B, COX6B1, COX6C, COXFA4, CPAMD8, CRAMP1, CS, CSH2, CSK, CTC1, CTDNEP1, CWC25, CYB5B, CYC1, CYP2U1, DARS2, DCAF8, DDX1, DDX19A, DDX28, DDX39A, DET1, DGKD, DHODH,
DHX30, DLD, DLST, DNAJA1, DNAJB6, DNAJC19, DOT1L, DPH6, DPY30, DRAP1, DRICH1, DROSHA, DUXA, EAF1, EARS2, EEF1AKMT3, EEFSEC, EIF4E2, EIF4H, EIPR1, EMC2, ENO1, EPC1, EPC2, ERAL1,
ERCC4, FAF2, FAM185A, FAM50A, FANCD2, FANCF, FANCI, FANCM, FARS2, FASTKD5, FBLIM1, FBXO11, FH, FKBP1A, FOXRED1, FPGS, FZR1, GALE, GAREM2, GART, GATA3, GATAD1, GATC, GCH1, GCLC,
GCSH, GGNBP2, GJA3, GLMP, GLRX5, GNB1, GNG5, GOLGA6L6, GOLGA8N, GOLGA8R, GOT2, GPI, GPR20, GRIK5, GRSF1, GSTM3, H3C11, H4C1, H4C2, HAPLN2, HDAC4, HEATR3, HEATR6, HEXIM1, HIBCH,
HIF1AN, HIGD1B, HIGD2A, HIKESHI, HLA-C, HNRNPA0, HSD17B10, HSP90AA1, HSPA14, HTRA2, IDH3A, IMMT, IMPDH2, ING1, INHBE, INPP5B, INS, IPPK, IREB2, KCTD10, KDM8, KHDC4, KIFC2, KMT2A, KNSTRN,
KRTAP17-1, KRTAP5-1, KRTAP5-3, LARS2, LCMT1, LDB1, LDLR, LDLRAP1, LIN54, LIPT1, LIPT2, LMOD1, LRP8, LRRC37A2, LSM12, LUC7L2, LYL1, LYPD5, MAP7D1, MAPKAPK5, MARCHF5, MARCHF9, MBNL1, MDH2, MED10,
MED13L, MED23, MED24, MED7, MEN1, METTL1, METTL15, METTL17, MICOS10, MICOS13, MIX23, MLLT6, MLX, MMGT1, MMP17, MOG, MPV17, MPV17L2, MRE11, MRFAP1, MRM2, MRPL12, MRPL13, MRPL14, MRPL17,
MRPL18, MRPL19, MRPL20, MRPL23, MRPL28, MRPL3, MRPL40, MRPL44, MRPL46, MRPL48, MRPL50, MRPL51, MRPL54, MRPL58, MRPS15, MRPS17, MRPS18B, MRPS25, MRPS26, MRPS27, MRPS30, MRPS31, MRPS6, MRPS7, MT2A,
MTCH2, MTF1, MTG1, MTHFD1, MTIF2, MTMR4, MTRF1L, MUC20, MYB, MYG1, MYL6, MYO15A, MYO18A, MZT2A, NAMPT, NCOA4, NDRG2, NDUFA1, NDUFA13, NDUFA6, NDUFA8, NDUFA9, NDUFAF3, NDUFAF4, NDUFAF6,
NDUFB4, NDUFB6, NDUFB8, NDUFS1, NDUFS2, NDUFS7, NDUFV1, NFE2L3, NFKBIE, NGRN, NIPBL, NISCH, NOA1, NOTCH1, NOX1, NPEPPS, NRAS, NSUN4, NSUN5, NUTM2A, NXT1, OLA1, OR1E2, OR2T2, OR4K1,
OXSM, PARS2, PDCD6IP, PDCL, PDSS1, PDZK1, PEF1, PET117, PEX11B, PFAS, PGP, PHF12, PHIP, PIGH, PIK3CG, PIK3R5, PIMREG, PITRM1, PLA2G12A, PLAGL2, PLEKHM1, PLEKHM2, PMM2, POC1A, POLE4,
POLG, POLR1G, POM121, POT1, POTEF, POU2F1, PPA2, PPCDC, PPCS, PPM1N, PPP6R2, PPTC7, PRAM1, PRAMEF18, PRAMEF20, PREPL, PRKRIP1, PRUNE1, PSMD9, PSMF1, PTCD1, PTDSS1, PTP4A2, PTTG1, PVRIG,
QRSL1, RAB13, RAB34, RARS2, REXO2, RFK, RGP1, RGPD4, RICTOR, RIF1, RITA1, RNASEH1, RNF11, RNF31, RNF40, RPIA, RPP25L, RPRD1B, RPUSD3, RPUSD4, RRP36, RSPH9, RTRAF, RTTN, RUNX1,
SACK1G, SAP130, SCRN2, SDF2L1, SDHA, SDHAF2, SDHB, SELENOW, SEPHS1, SEPHS2, SEPSECS, SH3BP5L, SHC1, SIGLEC11, SINHCAF, SIRT7, SIT1, SLC16A1, SLC19A1, SLC19A3, SLC20A1, SLC25A10, SLC25A19, SLC25A36, SLC25A38,
SLC2A1, SLC30A9, SLC38A2, SLC4A7, SLC6A17, SLC6A7, SLC6A8, SLC7A1, SLC7A5, SLX4, SLX9, SMARCA4, SMG8, SMS, SOCS5, SOX4, SPATA31A7, SPRING1, STAG2, STIP1, STK11, STRADB, STX4, SULT1A1, SUZ12,
TACC3, TADA3, TAF5L, TAFAZZIN, TBC1D28, TBL1XR1, TCAF1, TCERG1, TCF3, TCF7, TEKT4, TEN1, TEPSIN, TGFBRAP1, TGIF2, THEM5, THOC6, THRAP3, TIMM8A, TKT, TM2D2, TM2D3, TMX1, TMX2, TOR2A,
TPK1, TRIM25, TRIM46, TRUB2, TSLIG3B, TTC7A, TUBE1, TUFM, TWNK, TXNRD1, UBA6, UBE2J2, UBE2O, UBE2S, UBXN4, UCN, UMPS, UQCRB, UQCRQ, USH1G, USP17L13, USP18, VPS36, VTI1B, WASHC2C,
WDR59, YBEY, YME1L1, YTHDF2, ZC3H3, ZEB1, ZFC3H1, ZFP91, ZMIZ1, ZMYND8, ZNF217, ZNF317, ZNF417, ZNF559
